Set: Abnormal Head Mesenchyme Morphology MP:0011260
Species: Mus musculus
Database: Enrichr library MGI Mammalian Phenotype Level 4 2024
Set type: genes associated with a phenotype
Resource: http://www.informatics.jax.org/

Genes (20):
Alx3 Bmp4 Dync2li1 Fbxl19 Fgfr1 Fuz Glmn Has2 Hectd1 Hif1a Hira Kat2a Mapk7 Med12 Mixl1 Ovol2 Pmm2 Ptk2 Stk11 Vcl
